Organism: Mus musculus
Source: miEAA, miRTarBase mature

microRNAs (1):
- mmu-miR-3108-5p

microRNA set: Aph1b
